mesoaxial synostotic syndactyly with phalangeal reduction
Homo sapiens, GenCC gene-disease validity submissions

Identifier: MONDO:0012271

Genes (1):
- BHLHA9 (basic helix-loop-helix family member a9): strong (autosomal recessive, Ambry Genetics); strong (autosomal recessive, Labcorp Genetics (formerly Invitae)) PMID:147141 PMID:600480; supportive (autosomal recessive, Orphanet) PMID:25466284; definitive (autosomal recessive, G2P) PMID:25466284; 1 more
